GO term: intrinsic apoptotic signaling pathway by p53 class mediator
Species: Xenopus laevis
Database: Gene Ontology annotations
Description: The series of molecular signals in which an intracellular signal is conveyed to trigger the apoptotic death of a cell. The pathway is induced by the cell cycle regulator phosphoprotein p53, or an equivalent protein, and ends when the execution phase of apoptosis is triggered.
Identifier: GO:0072332
Synonyms: intrinsic apoptotic signaling pathway by signal transduction by p53 class mediator
Parent terms: is a signal transduction by p53 class mediator; is a intrinsic apoptotic signaling pathway
Child terms with annotated genes: intrinsic apoptotic signaling pathway in response to DNA damage by p53 class mediator (2)
Aspect: biological process
Evidence codes: ISS sequence or structural similarity

Genes annotated directly (1):
- stk11.L (serine/threonine kinase 11 L homeolog): acts upstream of or within, ISS

Further genes annotated to more specific terms (2):
- bag6.L (BAG cochaperone 6 L homeolog)
- bag6.S (BAG cochaperone 6 S homeolog)
